Organism: Schizosaccharomyces pombe
Source: Gene Ontology annotations
Aspect: cellular component
Evidence codes: IBA biological aspect of ancestor; IEA electronic annotation; ISO sequence orthology

Genes annotated directly (2):
- drp1 (RINT1 family protein): part of, IEA; ISO; IBA
- sec39 (secretory pathway protein Sec39): part of, ISO

GO term: Dsl1/NZR complex
A multisubunit tethering complex, i.e. a protein complex involved in mediating the initial interaction between vesicles and the membranes with which they fuse, that is involved in trafficking from the Golgi apparatus to the ER. In Saccharomyces cerevisiae the Dsl1p complex contains Dsl1p, Tip20p, and Sec39p.
Identifier: GO:0070939
Synonyms: Dsl1p complex; NZR complex
Parent terms: is a vesicle tethering complex; is a endoplasmic reticulum protein-containing complex
